GO term: negative regulation of coagulation
Species: Canis lupus familiaris
Database: Gene Ontology annotations
Description: Any process that stops, prevents, or reduces the frequency, rate or extent of coagulation.
Identifier: GO:0050819
Synonyms: down regulation of coagulation; down-regulation of coagulation; downregulation of coagulation; negative regulation of clotting
Parent terms: is a regulation of coagulation; is a negative regulation of multicellular organismal process
Regulates: negatively regulates coagulation
Child terms with annotated genes: negative regulation of blood coagulation (28)
Aspect: biological process
Evidence codes: IBA biological aspect of ancestor; IEA electronic annotation; ISS sequence or structural similarity

Genes annotated directly (5):
- PROCR (protein C receptor): involved in, IBA; IEA
- PROC (protein C, inactivator of coagulation factors Va and VIIIa): involved in, ISS; IEA
- HS3ST5 (heparan sulfate-glucosamine 3-sulfotransferase 5): involved in, IEA
- THBD (thrombomodulin): involved in, IEA
- ANXA5 (annexin A5): involved in, IEA

Further genes annotated to more specific terms (26):
- PDGFRA (platelet derived growth factor receptor alpha)
- KNG1 (kininogen 1)
- F2 (coagulation factor II, thrombin)
- APOE (apolipoprotein E)
- ADAMTS18 (ADAM metallopeptidase with thrombospondin type 1 motif 18)
- FGL2 (fibrinogen like 2)
- FGA (fibrinogen alpha chain)
- PLG (plasminogen)
- FGB (fibrinogen beta chain)
- PRKCD (protein kinase C delta)
- ALOX12 (arachidonate 12-lipoxygenase, 12S type)
- CD9 (CD9 molecule)
- FGG (fibrinogen gamma chain)
- CPB2 (carboxypeptidase B2)
- FGL1 (fibrinogen like 1)
- TMX1 (thioredoxin related transmembrane protein 1)
- APOH (apolipoprotein H)
- F12 (coagulation factor XII)
- PLAU (plasminogen activator, urokinase)
- ANGPTL6 (angiopoietin like 6)
- ADTRP (androgen dependent TFPI regulating protein)
- VTN (vitronectin)
- PDGFB (platelet derived growth factor subunit B)
- LOC119878767 (glia-derived nexin)
- SH2B3 (SH2B adaptor protein 3)
- SERPINE1 (serpin family E member 1)
